Organism: Homo sapiens
Source: Harmonizome dataset JASPAR Predicted Human Transcription Factor Targets 2025
Set type: transcription factor
Association: target gene-transcription factor associations predicted using known transcription factor binding site motifs
Measurement: association by computational motif search

Genes (2500):
H4C15, H3C7, KLF18, LINC02762, ISY1-RAB43, CD163L1, OGFOD1, ZNF101, EXOSC4, POLR1B, STK4, POTEB3, DUSP19, SRFBP1, SLC39A13-AS1, PCDHA4, SPATA17, NIFK, SND1, SULF1, LACTB, LMAN2, TENM3, LIAS, RPL9,
UBA6, PDAP1, GYPE, VWA2, MOCS3, TRMU, CDH19, BUB1B-PAK6, PPAN-P2RY11, BARD1, ELOF1, LBHD1, NGDN, ANKRD37, TANK, HTRA2, SULT1C4, TAS2R8, LRP10, AKAP9, CKS1B, SHC1, POLR1D, OSER1, MYCBP2,
FILIP1, UBE3D, POTEB, CCDC190, RTF2, PKN1, LOC101928965, DCTN5, PALB2, PRKACB, CEACAM21, SPNS1, TAF13, HOMER2, FBXO8, SPTSSA, MUL1, DYRK2, NAIP, NECTIN4, PLK4, CRISP3, DCAF6, BUD31, DPM1,
PHC3, ZSCAN5C, SCN1A, PDHA2, CAMK2A, LMNB2, AKAP17A, PATL2, B2M, C4BPA, FKBP15, SLC31A1, TTF1, NPEPPS, CMC4, NMBR, VTA1, LRRFIP2, VPS52, RPS18, SLC25A18, CDC27, CST11, H2BC4, DGKA,
H2AC21, HOMER3, DPEP2, COPG1, FTHL17, UMAD1, ARL4A, MRPL1, PCDHGB2, DPP9, CHRDL1, DDX56, EIF1AD, N4BP2, COQ8A, LSR, GNAO1, PRR3, ZNF816-ZNF321P, ZNF816, CARNMT1, UTP3, PLPPR3, BNIP2, TVP23C-CDRT4,
WDR82, VAMP7, DFFA, RALYL, RAD52, ERC1, PFKM, SPINK5, SLC34A1, PCDHA12, AVL9, SOAT2, SNX14, AUP1, MAGOHB, OR9K2, CC2D1A, BRME1, DCLRE1B, ZFP3, OR4N2, ANGPTL1, UGGT1, PROC, TCEAL8,
EPRS1, OPA3, WWP2, CCNT2, DMRT1, MORN1, AZIN2, SLFN12, SERPINI2, ZNF735, ARPC4-TTLL3, B9D1, QSER1, AGFG2, LSM5, COX10, FRS3, TOMM6, CRBN, PLBD1, CREB5, SOWAHC, SEPTIN10, LSM3, CXXC1,
GRIP2, OCRL, LIF, CRLF2, MSRB2, POLG2, ZP2, SERPINB8, HPS3, KLRB1, VPS72, FCF1, AREL1, RAB18, USP38, RXFP3, ZDHHC13, GSPT2, HNRNPC, SLC48A1, DNAJC13, RSL24D1, VDAC2, KRTAP2-3, CLDN8,
ZFAND6, ZNF800, GRIK5, DACH1, TIMMDC1, CEPT1, LCOR, RNF128, HCAR3, CENATAC, SLCO4C1, CTAGE8, H2BC12, METAP2, MAX, YY2, SLC25A15, CEP44, ARL9, RASSF4, DNAAF3, BBIP1, HMSD, TMEM120B, H2AC11,
KCNMB3, NIF3L1, ITPKB, SART3, PCSK5, RFPL4B, OR51V1, RBM28, MARK2, PLCB1, SMUG1, POTEC, LARP7, ZGRF1, MBTPS2, NOL8, MZT1, ARMC8, TBP, APLF, MAB21L2, SIGLEC14, SIGLEC5, HAPLN2, UQCRQ,
PYROXD1, AHR, CLEC16A, PEDS1, CCDC97, PGAP1, RPS6, NCAPG, ZNF875, CHMP4B, UQCRC2, FAM90A10, MPZL2, CD1C, YWHAB, PITRM1, RPS9, TAF11L7, CHEK2, ZPLD1, PLA2G4A, NAT8, DCPS, TMEM247, SLC43A3,
FBXO48, WDR70, ZNF334, FBXO22, BFSP1, DSTN, OR2B6, RGL4, SHKBP1, PRMT9, DUXB, CDKL3, PIEZO1, KRTAP29-1, OR4K1, CLINT1, IFT54, IWS1, PSRC1, TEX46, THBS2, PRPS1L1, KCTD18, MRPL40, RAPGEF5,
OR10W1, SLC33A1, OR5L1, DSPP, DNA2, IFT27, ASB12, MAP3K3, HSFY2, LRRC3C, RIPK2, CXCR1, GPR6, KRTAP24-1, MED14, CPHXL, MRPL24, CENPK, ZNF654, ALG9, CDK5, SIGLEC12, MANBA, PRR14, RAB12,
RPS20, GRIA4, AGPAT4, USF1, SLN, MYPN, MXD1, PPWD1, DRP2, SYT10, RAB5A, EFHB, IFIT1, ZNF835, FAM228B, SF3B6, TAF1L, MINDY4, GPHB5, SLC1A4, DYNLRB2, SNRPA1, ARIH2, SINHCAF, DEFB125,
TREML2, SRBD1, SUGCT, MPLKIP, COG3, CACUL1, RAD18, TRMT112, PRDX5, MOB4, NSMCE3, GOSR2, HGD, OR2A25, BTBD8, BRCC3, ATP11A, OR4K3, PRKAB1, NAA60, DHPS, FITM2, MRPL30, OR8U3, OR10S1,
OPN1MW3, NBPF12, COPS3, PARP11, MMACHC, CCDC163, LRRN1, DGAT2, CCDC91, FBXO3, OXSR1, NOL10, WBP4, MFAP1, RTCA, OR2C1, ANGPT2, BOLA1, PARP1, TRNT1, CYB561A3, STEAP4, PSMB7, LGMN, MOGAT2,
DDX49, COPE, SYF2, SMIM26, ERBB2, TP53, CUL4B, ZNF462, GTSF1, PPIL3, ZNF407, OR51B4, MINDY3, PARPBP, NUP37, ZNF747, SYCP2, OR52M1, PFN2, OR51I1, ADAM20, ZNF175, EXD2, COL4A6, CCDC18,
SNX7, SNF8, KBTBD12, ZNF547, PPIL2, UNC13B, HPS5, PLAA, RNLS, C1QTNF3, LPL, NOP16, KBTBD11, F5, UVRAG, MYLK3, HMGXB3, REEP3, GTF2H2, ZC3H13, SLC6A1, CYCS, LILRB4, ACTL7B, BOD1L1,
WDR26, SRRM2, PMM1, GOT2, NICN1, PCDHA10, MMP12, DPYSL5, IFT57, CHRM5, NUP54, HSP90B1, MAPK1IP1L, FCGR2B, TCEAL1, ABCG1, SF3A2, RBMXL2, WNK1, C2CD4A, FKBP2, SULT1B1, LAMTOR4, IFNA8, PGGT1B,
OR52D1, AVPR1B, LCE4A, TMED5, COPS2, HPSE2, WDTC1, SYN3, XRCC4, TMEM167A, MYCBP, PDE4D, CHURC1-FNTB, TINAGL1, CHCHD4, TMEM43, JMY, ZNF41, HS6ST2, GPR152, CABP4, BOD1, TMEM131, WDR24, DMAP1,
TRAPPC3L, CYGB, WBP2, HEXA, ZNF169, SNRNP27, HEATR5B, TADA3, RFXAP, NUPR2, WDR81, HSD17B8, KLRG1, DIAPH3, KRTAP13-3, CYP1A1, PMEL, MACIR, DDOST, PSME2, SSU72, SLC71A1, LNPEP, CAPZA1, OR6T1,
ASB5, PLEKHG7, TCEAL7, ACSL5, XXYLT1, CLCN5, QKI, WWP1, KLF11, FOXP1, AGTR2, PEX26, LCE6A, XPC, KCND1, SPINK7, TIPE2, TNFAIP8L2-SCNM1, EIF2S2, ABCF1, TBC1D15, OR6C2, CCDC70, CLIC1, RBM3,
MIER1, DNAI4, SPATA31A3, CENPW, PIGK, TRNP1, ELAC2, MICAL1, SRP19, PAK1IP1, CLEC3B, OSGEPL1, NPS, HASPIN, MRPS23, CT45A8, LOC112694756, ADAT3, SCAMP4, COX7C, TIGD6, SLC25A32, ODAD3, ARF3, TOPBP1,
RPS15A, MAT2B, BCHE, HAVCR2, PRPSAP2, MTMR9, MANEA, ASPSCR1, MRPS35, CHCHD2, POLR2K, EREG, RNASE6, NHLRC1, CAMKMT, PREPL, RWDD1, SLC35A3, ITPKA, ZNF414, NUP155, REXO1, TAS2R60, DCTN3, GRPEL1,
RIOK3, H2AB1, H2AB2, ARHGEF10L, FKBP10, P3H4, CFAP73, LDLR, TMEM267, MYOZ1, SCYGR10, RERG, SLC22A10, CHGA, ZNF213, PTP4A2, FCSK, EEIG2, SLC38A1, BZW2, U2AF1, SASH1, TXN2, OR10A6, P4HA2,
GPR15, APH1A, PPP4C, FAM53C, VEGFD, ARL14EPL, ZNF431, TTR, ACACB, NUTM2E, ICE2, BIRC2, LRIF1, MSMO1, ZNF707, ZNF775, SUPT16H, TNPO1, CTNNA3, SMIM13, UST, NPY2R, EPCIP, ZNF148, ARHGEF7,
TMEM109, CHCHD5, B3GNT4, YDJC, FOLR2, TM9SF3, UBA2, ADAMTS12, PCDHB9, BRIX1, MDH2, RPS29, MRPS22, DYNC2H1, CCT8, ZDHHC2, HTR2B, ATOH1, RNF182, TRIM29, GMNN, HNMT, CLEC4G, BORA, POLRMT,
RNF138, RBBP9, OR2J1, HNRNPH2, ANKMY2, CEP95, SPATA9, BCLAF1, RCOR3, HACD4, ADRA1A, PCDHGC3, ZNF653, MPZL3, SMCO1, POLGARF, MICOS10, AK2, SLC35H1, NME9, FNBP1L, FKBP1A, ADAM15, LEMD3, VPS4B,
SLC29A3, SF3A3, MRPL10, LRRC46, NTS, ASIC5, HPGD, RSRC2, KNTC1, OR52E6, OR2T5, HHAT, RAET1E, RRP8, ILK, RNASEL, AP4E1, KCNA7, SBSPON, HSD3B2, OXTR, OST4, PTER, VSIG8, SMC5,
MRGPRD, CDCA5, STAC, PRPF4, CDC26, NME7, BLZF1, ELP4, IMMP1L, OR1B1, SPINK1, ISG20, AHNAK, RWDD2B, TCEAL6, CCR6, PLEKHG1, CFHR1, SPATC1, IL36A, S100PBP, CLEC1B, P3H1, PCDHA6, TMEM225,
TP53BP1, METAP1, FOXRED1, YIPF6, SRPRA, FAM32A, NUDT13, ARMC1, SPTLC2, IFNA21, MRPL33, PPCS, COX5B, KRTAP5-11, ODAD1, TNPO3, KLHL27, NDUFA2, GTF3A, WNT8A, ARF6, NFS1, MKRN2, MRPS34, MGST1,
EDC4, CARS1, ZNF212, GPX1, APOC1, ZNF483, OR2AE1, OR2M7, TMEM9B, FMR1, TAS2R38, TACR2, IRAK1BP1, RNF31, HMHB1, GPR180, KLC3, ZNF562, SRP9, DPF3, PPIAL4E, PPIAL4C, CT45A10, TMEM44, NXT2,
ZNF678, KIF23, FMO4, ZRANB2, RPAP1, DIRAS3, CRPPA, PPIP5K2, GIN1, OAZ1, JSRP1, HSCB, ERLEC1, FGF10, INTS7, DTL, INTS6L, SLC22A6, ITGB8, STX3, OR10V1, RPL41, ACER3, DMTF1, CPA4,
NLRP1, PDCD11, ATP5MK, RNFT2, SUN3, MUC15, RPE, WDR83, ARMCX5-GPRASP2, ZBTB35, SLIT3, SYS1, PRAMEF14, ZNF136, CRY2, COQ4, TRUB2, UGT2B15, OTUD1, PAICS, ENOSF1, SMIM36, SCAMP3, LRPPRC, STEEP1,
CRYBA2, S100A13, RAMAC, MBD4, CRTAM, CASP12, YKT6, ACOX3, GDF9, TLNRD1, DLEC1, ZNF726, AKR1B10, ADGRE1, SH3GLB1, DCLRE1C, SEMG1, ITGA2B, GLYAT, TTC23, H2AC12, SELE, ESYT2, RALA, RRAD,
MUTYH, SEMG2, ZSCAN12, CLN5, SLC25A27, CYP39A1, FEM1C, CRYGB, BPNT1, PDCD4, DR1, ATP6V1H, CASC3, GPR174, KLHL40, COX17, ZSCAN25, PCDHB10, DPM3, UBE2B, PEF1, FAM177A1, IGSF10, LCE3C, OR5D18,
OR56A4, SPATS1, CRYAB, TNIP3, TRHDE, SPATA1, GEMIN8, ACTA2, NEXN, DKK4, PNLDC1, HTR3C, TERB2, NUDT21, H2BC13, TMEM203, OR5AS1, OTUB1, SCN7A, SEMA6D, HNRNPF, SLCO6A1, EGFL7, VN1R2, PLD3,
SPTLC3, PTH2R, RORA, KCNG4, EIF4G2, OR4C6, PLEKHO1, EPCAM, SMC1A, ANAPC11, ZNF787, MOAP1, LYSET, ZSCAN22, SPATA25, IL17RC, ZNF185, KRABD4, KRT12, IPO7, SMARCAD1, ISYNA1, CLEC7A, ING1, AP3S2,
NUDT12, DPH3, OXNAD1, CFC1, REPIN1, GYPB, GCC1, TRPM8, KDM1A, OMA1, RTTN, DEPDC1, GSX2, OXR1, ACBD3, IL12RB2, NPIPB13, CC2D2B, RGS5, MC4R, PTPN2, CORO7-PAM16, ANKRD30B, ANKRD55, COTL1,
RNASE12, RIC3, LIPM, GFRAL, CHAF1B, PAPPA, MAGEB3, RHEX, SERTAD2, CYP3A4, ZNF596, MAGEA11, RNF121, BEX4, TAF11L6, TAF11L3, TAF11L4, ABCB6, EMILIN2, TMEM182, SLC67A2, PRKCA, HJV, CSTA, PLEKHA1,
ITM2C, TAS2R7, IRAK3, OR10Z1, MORN3, POLK, BTN3A1, ZNF367, FBXO5, OR4F17, SEC31A, ZBTB33, MED23, TRIM43B, ZNF75A, GSTA4, TTF2, SAMD5, ZNF256, MRPL20, MBD6, LYRM2, LYZ, FABP12, DDI2,
SOCS4, PCDHB11, NHLRC3, CFAP276, MGP, KAT14, FBXO9, HTR3E, DNALI1, IL7, HOXA1, SCNN1G, OXLD1, CCDC137, KIF13A, SRP14, GTF2IRD1, HOXB3, HOXB6, KRTAP20-1, XRRA1, SPCS2, MMP19, POTEG, KLRC2,
PDXDC1, ZNF705A, NAV2, SPDYA, DUT, VSIG1, CDH4, DSG2, OR2K2, EFCAB6, OR11H2, PHLDB3, CBLN2, NUB1, PLRG1, SH3BGRL, THOC3, LPIN1, BUB1B, RAB14, LAMB3, ZNF852, TATDN1, KCNRG, ACSS2,
FBF1, PET117, HSPBP1, DHDDS, SLC35F5, CR1, LIN52, FEZF1, TIGD1, EIF4E2, UBE2L5, ZNF705B, MBIP, NEU3, DMXL1, RPL29, PHKB, NGRN, TAF11L14, TAAR9, HECA, MED6, APOBEC1, PNOC, MDM2,
CEP83, MSANTD3-TMEFF1, RCAN1, CEACAM6, LMTK3, ZFYVE27, SIGLEC10, MYO9B, HAUS8, SPANXA2, SDF2, ZNF296, MRPL13, MTBP, NEB, GTPBP4, SFI1, GTF2A1, TMLHE, ZBTB18, ZNF436, AIG1, ELAPOR1, SYT3, CSDE1,
SERAC1, SMG7, KCNN2, RSPRY1, PSME3IP1, CAMKK1, OR52N5, NANOS2, PLAC8, B4GALT5, MDFIC2, ACOT8, CA9, SEL1L, BRCA2, ZAR1L, POU4F3, PRKD2, MAP3K13, RETN, TDRD3, ERVK3-1, ALDH6A1, OLFM3, CTSS,
ITGB3, GLIPR1L1, OTOGL, OR10T2, EFCAB5, ZNF682, ZNF260, ADGRF1, GSKIP, TOGARAM1, FAM76A, NOXRED1, DSCAM, POLH, GJD3, C1D, PSMC2, RNPS1, SIRPG, TAF11L13, BPIFB3, CDHR2, TADA2B, GAP43, RAB38,
GNAT2, SMPD1, GATB, PCED1B, CYP3A7-CYP3A51P, DNAJC24, DCDC1, OR4M2B, ATG3, BCAS4, SLC4A11, TTC5, FAM13C, NFX1, TPGS1, SH2D1B, RBP3, CTU1, NSUN7, ZNF366, SLC27A6, RPS4Y1, SENP8, PLK2, ASCL1,
ACTR2, CDADC1, SUPT6H, PABIR3, OR2T7, TMEM64, NECAB1, POU6F2, NPPC, MECP2, LMNTD1, THAP10, GZF1, ALG10B, FAM163A, MFSD1, SV2A, ARHGEF9, PRRT3, RUBCN, EOLA2, ADPRS, ZNHIT1, TRAIP, RO60,
DNAJC17, ZNF518A, COX14, ERH, RAB3GAP2, MAST2, SSU72L5, SUV39H1, ATG10, CLDND1, GRK5, NEDD4L, ERMARD, DYNLT2, ZNF396, MCTS2, STX4, GIMAP6, MITD1, XG, LYAR, ZBTB49, ELOVL6, UBOX5, GPC5,
HCRT, ZNF154, CFAP54, MKRN3, CYBRD1, MAGEB4, RPL22L1, UBL4A, FAM187B, DAXX, ALS2, NOB1, ACAA1, WDR76, VIPAS39, ZNF674, PRPF6, GRPEL2, EXOC5, RABGEF1, GABBR1, LZTS2, AASDH, SELENOF, NLGN1,
IFT140, CRAMP1, ZMYM6, SEC14L1, TMEM161B, POU2AF2, EXO1, TSBP1, COL4A5, FAM47A, TRAPPC10, TNRC6C, SLCO1B1, ZNF821, ZFP64, USP26, GIMAP8, RAD23A, HIPK1, FBXO44, GPR65, UBP1, IL5RA, CYP4Z1, CDCA8,
AIRIM, MS4A4E, TBX22, PICALM, SUPT7L, SUMO4, KRT3, EXOC4, BDH2, YTHDC2, PANX3, OR52W1, TOMM7, BDKRB1, SELENOP, VPS13A, E2F4, CDH2, PAXX, SMIM15, SH3GL2, PLA1A, ITPRIP, HIGD2A, NSUN6,
CCT2, SLC10A3, ADAMTS3, H2BC9, PCDHA8, MON1A, RNF123, PGLS, MYSM1, CD3E, MYO1H, KIF20B, NOD1, USPL1, PGM2L1, ANKRD45, HIVEP3, ANKRD31, DYNC1I2, HLTF, PCNX1, MASTL, BTN3A2, INTS6, TRIM22,
LUC7L2, PLCXD1, CNOT10, CZIB, BIRC3, POU2AF3, BNC2, MRPL51, NCAPD2, RAB43, STAM2, BUD13, DMGDH, KRTAP3-1, ITGB1BP1, CPSF3, FKBP4, CAPZA3, PLCZ1, CLU, STK38, RBL1, HAS2, EBF4, FAM217B,
DUSP28, COL1A2, SSU72L3, CAPN10, USP50, SMR3B, XAB2, PET100, GPR39, PRB4, BCDIN3D, FBXL5, OR1M1, SLC13A2, GOLGA8B, MARVELD1, SLC25A2, IL5, PTCH1, OR1E1, CYB5D1, MIB2, NSUN3, DHFR2, CHST7,
PDE8B, TRIM69, KLHL42, MANSC4, OR10Q1, SUCLG2, RHAG, AWAT2, CHIC1, CLCN6, MTHFR, MUSK, ZNRF1, CYP27B1, MAGEB6, PDE12, IMMT, EPX, ZNF736, ST8SIA1, PAFAH1B2, DDHD1, RTN4, PEX11A, WDR93,
PIK3C3, RAD51, ARPC3, PTK2, HOXB7, RUBCNL, VASP, TSC22D2, KIFC1, MTMR14, LY86, TAF11, HAUS6, TAAR2, ULK4, ATP6V1G1, ZNF627, CNTNAP4, ABHD8, ENTPD5, BBOF1, ID2, FGA, FIG4, BBLN,
HLA-DMB, LAMTOR1, TOMT, EFNB3, ABI2, SNAPC5, OR10AD1, ABAT, RABGGTA, LOC124905743, PTPRK, TGM5, DEFA5, ZEB1, APPBP2, EOMES, TAX1BP1, EAF1, CYB561, NME2, DCTN4, OR6C70, CDC25B, CENPB, SNX2,
LY96, GUCA1C, TSG101, TRIM32, IL17F, MIPEP, RNF113B, C5AR2, MAPKAP1, USP17L10, HTATSF1, DAAM1, TELO2, ARHGEF6, LTF, TBC1D7, GULP1, CTDP1, FYRD1, OGFOD2, ICAM1, ZNF622, PSMA8, ZNF534, MTG1,
DPP10, CEP20, OR7D4, NSRP1, MTFMT, CLPP, BCL7B, TREML4, SHOC1, HIRIP3, ADAMTS19, KRTAP6-2, KLHL34, CP, SCD5, ZNF780A, PNISR, CHST10, PNPLA4, CFAP97D1, ARHGAP19, TLE3, TMSB15C, MGMT, RLIM,
ZNF593, MKKS, PDHX, PLEKHA6, VAPA, ECD, PLIN4, SLC17A3, RASGRP3, LUC7L3, WDR19, KLRC4-KLRK1, IFI6, CCL14, SIRPD, CCDC32, MS4A7, MS4A14, NOPCHAP1, SCAMP5, ADAM30, RALY, HDGFL1, DAOA, KRTAP25-1,
VCPIP1, LAG3, DNAJB7, OR10A7, GABRG2, POLR3GL, ANKRD34A, PRR23C, SMIM17, CSNK2A2, DEFB119, ZNF672, SNW1, PI3, YPEL1, HS6ST3, TMEM14A, NT5C1B-RDH14, TRIM26, DNAJC19, SPATA31D4, SPATA31D3, ZSWIM8, CADM1, RNF180,
SLC13A1, RPL3L, LIN9, PRR23B, CHCHD7, PLAG1, KBTBD8, LY6E, CYB5R4, PEX2, IGFALS, NMUR2, SLC35F6, CENPA, DPPA5, ENTREP3, ITGB5, ITK, CPA6, LCT, ACOT6, PAPSS1, ZWILCH, TDO2, PRKAA1,
ZNF417, H2BC21, LEAP2, LIPJ, IRF4, TMEM233, SSUH2, SLC39A1, CYP4F3, NAA20, HS6ST1, PDCL, TSSK1B, SPAG8, UBAC1, CD48, OCEL1, FLNB, PEX14, ATP13A1, SLC10A2, RBM8A, WRAP53, MRPL44, LIPT2-AS1,
SNAP23, ZNF106, CNOT2, CASP2, MRPL42, IL20RA, ZBTB1, ZNF202, NELFE, KRT8, CABS1, PPP1R3A, OR1L1, STAU1, PLXNA2, RTKN2, IRF5, TARS1, GAR1, KIAA0040, HOXA3, KTI12, ZNF716, LTC4S, ZNF100,
MAPK1, CSF2RB, TTC33, H2AC4, BAG4, LSM1, ZNF22, WWC1, DHX15, CFAP107, HOXD9, FLAD1, LHX8, CXCR2, NPRL3, METTL14, ATOH7, DNAAF4, RBM19, ZNF738, WNT2, OR1L3, ZZZ3, DCX, NIPAL1,
PRR5-ARHGAP8, ZNF544, OR51L1, TRAM2, CH25H, PRMT6, RTF1, SERINC5, MC2R, CCDC83, ZNF354C, RPF1, KIF5B, OPN5, MCOLN1, INO80B, SLC24A5, RNF141, ST3GAL2, ALX1, GCNA, TXNDC2, HORMAD1, TRPC6, SPINK9,
COQ8B, ARPC2, VASN, DCAF4, MYH7B, PRNP, MROH1, ADRA2B, ZSCAN29, ASXL1, KDM3B, DERL2, ZCRB1, RPAP3, OR4D5, MOSPD3, TRMT61B, ANKS4B, GABRA1, OR5P2, ATXN3, SNX31, EMSY, CELA2B, ZCCHC9,
MOCS2, GPR19, PPM1G, KDM4C, SLC2A3, ZNF461, KLRC4, CHAD, PLPPR2, FABP2, ZBTB11, SIRPB1, CSRP1, ARNT2, ROBO3, TRIM3, PRKG1, NINJ1, HBZ, PLEKHJ1, GMPS, TAMM41, CEP70, ENPP5, SMPDL3A,
AOPEP, MTAP, AMT, AMZ1, AKIRIN1, CD36, CCDC172, PDCD2, RABIF, SUMF2, CCL20, PIK3R4, LPXN, PLEKHB1, RPLP0, STAP1, TUBGCP5, FGF7, NEGR1, ID1, KLK13, ERAP1, TNFSF18, ANXA1, EIF4A1,
DNAJB9, THAP5, PNPLA8, USH1C, DCAF12, XPO6, SECISBP2L, DNAJB12, SLC44A5, JKAMP, L3HYPDH, ZNF479, TRUB1, MBNL1, OCLN, WNT5B, FAM168B, PSEN1, OR56B4, EXOC2, EXOC1L, PRRG2, INTS1, MDM4, ZNF597,
SLC37A1, OR6B2, FZD6, CYP11A1, OPRPN, RWDD3, GLYATL3, TNNI2, IL13RA2, GSG1, EXT2, ANKRD18A, PCDHB16, ZNF730, ZFYVE9, CCDC88B, INVS, PRB3, LRRC7, PROB1, TMEM80, UQCC4, ELMOD1, TAS2R39, JAGN1,
SSMEM1, CCDC122, MTX3, THBS4, FANCD2, STMP1, OR52N1, GLOD4, MRM3, AHCYL1, AP3S1, ATG12, RAX, SLC9A8, ASB6, KIF5C, TMT1B, HSDL2, TAF12, BICDL1, UBL7, LRRC31, LYRM7, SLC39A2, CSNK1E,
BANF1, METTL17, CCNL2, LSM8, SHOX2, NCAPH, DSCC1, FUT5, USP40, GJD4, EGF, MT1E, MIMS1, RNMT, SYP, TNRC6B, EXOSC3, METTL23, ZBED8L, ZNF257, ZNF341, MAP3K14, BRMS1L, G2E3, MBOAT1,
LDHB, LRTOMT, LRRC51, ZNF93, R3HCC1L, MPEG1, ARMCX4, DDIT4L, TLE2, GFER, RAB9B, FGF20, PANK4, DNAJB2, CFAP70, ST3GAL6, NTSR1, F12, GATD3, CENPT, CAV1, CD96, TMEM184C, FAT4, ARHGDIB,
CNTRL, SIGLECL1, PDE4DIP, RSPH14, RAB36, SMG8, CIART, PSMA5, AGA-DT, FCRLB, TMEM74, ZNF723, HERC3, PYURF, PIGY, CCNA1, KIAA0825, ZNF761, LCE1D, TMEM63C, RPP40, NUS1, ARID3C, CSE1L, PDE10A,
FAM209B, ATP10B, RNF148, MLXIPL, KRT84, PHYH, NHEJ1, EYA3, ROMO1, ZNF383, PCDH10, PRKAB2, LSG1, DCUN1D5, RPS24, EXOC6B, MAFF, PEX11G, CARD10, EPS8, GCHFR, ERICH3, RAB3IP, CT45A7, ZMYND12,
PRAMEF33, ZFAND4, ADGRF3, DDX11, MTIF3, OR11H7, TUBB4B, SASS6, TRMT13, IPMK, CEACAM18, HOXD3, NRP2, GTF2H1, RXFP4, DHX34, DUSP12, MARK1, OTULINL, EFCC1, CCL23, ZNF782, VMA21, OLFML3, SAA2-SAA4,
SAA2, GRHL3, GCFC2, SPNS2, ZNF564, MYH2, ELMO2, ZNF429, SV2C, CS, IFNL3, HEATR6, ZNF317, CMKLR1, OR10G2, TACR3, FAM114A2, MFAP3, ODAM, MSH3, DHFR, SERPINA2, DDX39B, TMEM192, PTGES2,
PIGF, SPATA31A1, SPATA31A7, SPATA31A5, H1-6, COPS6, AGO4, UBE2J1, SCAND1, TP63, TMSB15B, PSMF1, CYP4F2, CPLX2, TRIM4, CEBPZOS, SUDS3, WWOX, CDH9, KRTAP8-1, OR51I2, CYP1B1, SANBR, CDH15, NCOA3,
ACVR2A, ZC3H11B, ATF6, LYPD6, CASD1, ADGRE3, PHLDA2, CFHR3, ZNF79, ARL13A, CHERP, KDELR2, NAPG, SERPINI1, PDCD10, MFNG, CD3D, ARMCX3, AGO2, MLIP, XRN1, HDHD2, RAD51D, FNDC8, AOC1,
TMEM208, APLN, SPTLC1, NLRP14, ZNF214, RNASEH2C, MFSD11, CCNB2, TFAM, HERC2, EMC2, SERTAD4, GIGYF2, GPRC5D, PPP1R12B, NEK6, DPEP3, IFIT2, WDR1, ZNF233, TSPAN3, AURKB, WNT3, WNT9B, NCOA4,
MBD3L5, KRR1, DDIT3, TAF7, NANP, OR51E2, OR51C1, MTFR1, CXCR6, RBMS3, CFDP1, ARL2, ALKBH8, INTS4, VAC14, MAD2L1, LYPD4, DMRTC2, ATAD3A, TLR1, TLR6, BNIP3, HBB, TGFBR1, SLC25A13,
WFDC10B, SHBG, RPS3A, TAGAP, ZNF354A, EIF3G, NXPH3, GNG12, CTTNBP2, OAZ2, ETV4, ATP1A4, TMUB2, TMEM144, CARD6, EDEM3, TEX36, TOP1MT, TRIM68, ZDHHC23, PPP1R7, YARS2, GPR55, STAMBP, SCRN3,
CIRSR, C1QBP, HSPA4, MAGEB5, OR52B2, STXBP2, FGG, HECW1, IL17RA, GTF3C3, TMBIM4, ZNF107, RPL39L, TRIM59, RIN2, BCAT1, UQCRC1, ISCU, ACE2, TMEM150B, USP30, FRMD7, PLEKHM2, ZBTB5, NUTM1,
NOP10, DAD1, TTC36, FOXN4, CLCA4, LACTBL1, SIGLEC6, PIK3CG, TANGO2, ABT1, CCNB1, AMMECR1L, GTPBP1, R3HDM4, SIL1, OR2AK2, CA13, GGA2, NAF1, ZNF718, KCNU1, ECI2, IL37, DHRS3, TCTA,
ESYT1, ZC3H10, PPHLN1, YAF2, OR5H15, ASB17, BYSL, MED20, ARL14EP, TNFAIP6, IARS2, FCMR, PACSIN3, HAO2, HOXA7, TFDP3, NKX2-3, MMP26, AKR1C1, OR13C4, LRRN4CL, TMEM165, AGO3, DUSP18, BLOC1S6,
PPFIA2, TEX22, PSMG3, PTGS2, AFF1, TMC1, KLHDC2, MTIF2, TRIM5, OR56A3, SACK1D, DEFB124, BSG, HRH2, ELP3, WDR90, CCDC117, MAGEB18, PLGLB1, MMAA, EEF2K, HOXB5, PIGB, TTC39A, KRTAP1-5,
MOBP, CASS4, TNFSF13, SDR42E2, M1AP, MYH7, CENPU, UPK2, KLHL24, SEC24C, UNCX, WASL-DT, STX7, RIN3, MYO6, PEX12, FBXO42, FAM240C, MX1, ALDOB, OIT3, IQCF3, MYCBPAP, CLDN22, CLDN24,
FAM8A1, SMIM43, ALYREF, SRRM5, NOP53, SSH2, PDE6D, KIRREL2, ALKBH1, SLIRP, TEX14, RAD51C, IGBP1C, TRIM60, LDHC, TAFA2, VGLL4, B3GAT3, USP53, MATN2, MTHFSD, MTERF4, SASH3, LHFPL1, ODF2,
BCCIP, CD177, MUC1, FOXN3, EIF5, TIPRL, KRTAP26-1, GNB1L, RTL10, COX6B1, SEPTIN3, SPPL2A, TPPP3, NKAPL, DUSP10, SEMA4A, SLC29A1, DYNLRB1, KRT18, FBXO16, FKBP3, ACRBP, AGTRAP, TRMT10B, UBTFL1,
SEPTIN8, POLN, HAUS3, SPRR1A, BAZ1B, TMEM126B, AP2M1, IPO11, TAF1D, MED17, ZFPL1, RPP21, IL18, APOL1, HS3ST1, KRTAP17-1, ZC2HC1A, HTR1B, PARVA, CCPG1, PIERCE2, PSMB5, FAM220A, SMIM10L3, UGT2A3,
BNIP5, EFHC2, BSND, PRELID1, RAB24, CEP162, TUT4, PDIA4, SLC4A2, RAP1B, FMOD, SLC22A3, CDC7, INO80C, CILP, GDF3, FANCL, FBXO36, TRIP12, TCF23, DNM3, LRTM1, SCN8A, MUS81, TGOLN2,
NOMO2, TYRO3, RNASE2, SLC25A38, TMEM186, MED28, HAPLN3, TMEM256, CDC25C, SCG2, PLEK, AGAP4, PVALEF, TCF3, YIPF3, TIMM10B, ARFIP2, NOL11, GDI2, CORO1B, KRTAP10-11, TSNAX, PLEK2, CNGB1, FAM219B,
HACD1, ADGRB3, AGXT2, FNDC3A, TBC1D2B, SH2D7, TMX1, RIOK2, ZNF382, RASEF, KRTAP20-2, MOSPD1, OR2G6, CRLF3, SRSF4, NOSTRIN, RNF13, EVX1, OR2J2, NUCB1, SPMIP11, OSTC, GMIP, GJA5, TCAIM,
CSTL1, DNAJC2, CEP295, OOSP1, CD200R1, LINC02560, CDH17, PSMA2, MRPL32, TMEM178A, SLC44A1, KRTAP3-2, PRAC1, NPSR1, PPIB, HMCES, PHAX, TTBK2, UBE2T, TTLL2, FOXR1, EP300, TIGIT, KAZALD1, HNRNPA3,
MAP10, NCDN, ZNF548, IRF9, SOX21, PRPF40A, USP45, DNAJC15, CCNL1, TRIP10, TNNC1, G0S2, CEP15, OR52E2, SDAD1, ZNF514, CCN4, SEMA4C, SENP6, NCBP2, NCBP2AS2, LZIC, NMNAT1, TPPP2, CPLANE1,
CPE, EIF3I, PDLIM3, TSPAN18, MRRF, RBM18, ICAM3, TMED7-TICAM2, SYNPO, IGLL5, SULT6B1, TGFBRAP1, RPN1, NEDD4, TCEANC, CD163, TANC1, REPS1, SHROOM4, MRFAP1L1, IL6ST, FBXW11, SUPT4H1, BMP3, MYL12A,
PJA1, RHEBL1, TMPRSS11D, PRAMEF5, COMMD4, MCCC1, ATP6V1B2, SLC25A47, ZNF117, VSX1, CLEC2A, CFAP61, PRAMEF10, HCN1, KLF7, LGR5, SNCG, MEF2B, BORCS8, BORCS8-MEF2B, HEG1, LTB, TSHZ1, TARS3, INSL5

Set: ELK1::HOXB13
Link: https://jaspar.elixir.no/matrix/MA1932.2
